Reticular dysgenesis
Homo sapiens, Orphanet rare diseases and associated genes

Reticular dysgenesis is the most severe form of severe combined immunodeficiency (SCID) and is characterized by bilateral sensorineural deafness and a lack of innate and adaptive immune functions leading to fatal septicemia within days after birth if not treated.

Identifier: ORPHA:33355
Parent terms: is a T-B-NK- severe combined immunodeficiency; is a T-B- severe combined immunodeficiency

Associated genes (1):
- AK2 (adenylate kinase 2): disease-causing germline mutation(s) (loss of function), PMID:19043416
